Cell type: Basal cell, Buccal mucosal epithelium
Species: Mus musculus
Database: CellMarker 2.0
Cell Ontology: CL:0000646
Papers: Quantitative clonal analysis and single cell transcriptomics reveal division kinetics, hierarchy and fate of oral epithelial progenitor cells. Cell stem cell 2019 (PMID 30472156)
Tissue: Buccal mucosal epithelium
Condition: normal

Marker genes (3):
- Krt14 (keratin 14): experiment (PMID 30472156)
- Krt15 (keratin 15): experiment (PMID 30472156)
- Krt5 (keratin 5): experiment (PMID 30472156)
